dilated cardiomyopathy 1R
Rattus norvegicus, Alliance of Genome Resources disease annotations

A dilated cardiomyopathy that has material basis in mutation in the ACTC1 gene on chromosome 15q14.

Identifier: DOID:0110456
Synonyms: CMD1R
Parent terms: is a autosomal dominant disease; is a dilated cardiomyopathy
Evidence codes: IEA electronic annotation

Associated genes (1):
- Actc1 (actin, alpha, cardiac muscle 1): implicated via orthology, IEA based on ACTC1 (Hsa), Actc1 (Mmu)
